PMC8650232-12865 2021 464 MOESM8 ESM.xlsx-regulated AS events-IR-Unnamed 36 INSR
Homo sapiens, Enrichr library Rummagene kinases

Study: PMC8650232
Set type: gene sets mined from supplementary tables of open-access papers
Resource: https://rummagene.com/

Genes (251):
AARSD1, ABCB6, ABCC2, ACADVL, ADRA2C, AK2, ALDH3A2, AMACR, ANKRD11, ANKRD13B, AP4B1, AP4M1, ARHGEF37, ARL4C, ARPP19, ASNSD1, ASXL1, ATP5F1D, B2M, BAX, BCAM, BCAN, BCKDK, BET1L, BORCS8-MEF2B,
BRIP1, BTNL9, C1QL3, CACTIN, CCDC107, CCDC47, CCDC78, CD79A, CDHR3, CDIP1, CDK10, CEP83, CES3, CHKB, CHST1, CHST14, CLIC1, CLIP3, COMMD4, DACT3, DALRD3, DBI, DCAF11, DENR, DGKZ,
DMAC2L, DMKN, DNAH10, DNPH1, DUSP22, EIF1, EIF4G1, ENC1, ENOPH1, ETV1, EXOC3L1, EZH1, FAM78B, FBXL6, FCHSD2, FKBP10, FKRP, FLNA, FLT4, FNBP1L, FOCAD, FOXJ3, FRMD5, GET3, GLG1,
GLRX3, GPR153, GRIN2C, GRSF1, HELZ2, HINT2, HLTF, HNRNPM, HRAS, ICAM4, ICAM5, IFFO1, IFRD2, IFT88, IL7R, INCA1, IRF7, ISL2, ITFG1, JMJD4, JUP, KDM5D, KHDC1, KHDC1L, KIF20A,
KLHL26, LENG8, LETM2, LGSN, LPCAT4, MAF1, MAP3K12, MAP4K2, MCRIP1, MCRIP2, MED25, MEF2B, METRN, MFF, MIEF1, MOGS, MRPL28, MRPL4, MRS2, MSH5, MUS81, MVD, MXD3, MYO15B, NAGPA,
NAT9, NBEAL2, NDOR1, NDUFA10, NDUFB10, NDUFS7, NEK8, NOP14, NR1H3, NRBF2, NRBP2, NREP, NSMF, NUDT22, NUDT8, OGT, OPLAH, OTUD5, PAFAH1B3, PCGF3, PCNT, PCNX3, PCYOX1, PDLIM2, PIGQ,
PIM3, PLEKHG4, PNN, PNPLA2, POMGNT1, PPM1M, PPP1CA, PPP1R16A, PROSER3, PRPH, PTGES3L-AARSD1, PTPMT1, PTPN18, PTPRD, QKI, RAB6B, RALGAPA1, RBM25, RCCD1, RELA, RITA1, RND3, RNF123, SAFB2, SALL2,
SCYL1, SEC31B, SELENOS, SGO1, SGSM3, SHARPIN, SHROOM1, SIPA1, SLC11A2, SLC38A7, SLC75A1, SLMAP, SMPD2, SNAPC3, SORBS3, SPACA9, SPAG4, SPAG7, SPATA20, SPNS1, SPRTN, SPRYD7, SRR, SRRT, STARD10,
SYCE1L, SYNCRIP, SYNPO, SYTL1, TAOK2, TEX22, TFR2, THOC6, TINF2, TMBIM4, TMEM129, TMEM201, TMEM39B, TOR2A, TP53I13, TRIM59, TRIOBP, TRO, U2AF1, UAP1L1, UQCC4, VASH2, VEGFB, VPS13A, WDR97,
XBP1, YIF1A, ZBTB44, ZDHHC8, ZFTRAF1, ZNF117, ZNF266, ZNF276, ZNF280B, ZNF324, ZNF324B, ZNF490, ZNF513, ZNF561, ZNF562, ZNF585A, ZNF585B, ZNF595, ZNF708, ZNF716, ZNF718, ZNF726, ZNF728, ZNF732, ZNF90,
ZNRD2
